Organism: Homo sapiens
Source: Probes & Drugs

Targets (5):
- RELB (RELB proto-oncogene, NF-kB subunit): modulator
- REL (REL proto-oncogene, NF-kB subunit): modulator
- NFKB1 (nuclear factor kappa B subunit 1): modulator
- NFKB2 (nuclear factor kappa B subunit 2): modulator
- RELA (RELA proto-oncogene, NF-kB subunit): modulator

Compound: Recoflavone
